Organism: Candida parapsilosis CDC317
Source: Gene Ontology annotations
Aspect: molecular function
Evidence codes: IEA electronic annotation

Genes annotated directly (1):
- CPAR2_603180 (uncharacterized protein): enables, IEA

GO term: inositol-1,4-bisphosphate 1-phosphatase activity
Catalysis of the reaction: 1D-myo-inositol 1,4-bisphosphate + H2O = 1D-myo-inositol 4-phosphate + phosphate.
Identifier: GO:0004441
Parent terms: is a inositol bisphosphate phosphatase activity
